Set: Histoplasmosis
Species: Homo sapiens
Database: Harmonizome dataset DisGeNET Gene-Disease Associations
Description: A primary systemic mycosis that results_in systemic fungal infection, has_material_basis_in Histoplasma capsulatum var capsulatum or has_material_basis_in Histoplasma capsulatum var duboisii, transmitted_by airborne spores and has_symptom nonproductive cough, has_symptom headache, has_symptom loss of appetite and has_symptom muscle pains. (Human Disease Ontology, DOID_1731)
Link: https://www.disgenet.org/browser/0/1/0/C0019655
Set type: disease
Association: gene-disease associations curated from genetic association studies
Measurement: genetic association by data aggregation from genome-wide association and other genetic association studies

Genes (15):
ATP6V1A, CD40LG, CIAO3, GP1BA, GPT, HLA-B, IFNG, IL2, LGALS1, LTB, PTH, RPS4X, STAT1, STAT3, TNF
